Organism: Xenopus laevis
Source: Gene Ontology annotations
Aspect: biological process
Evidence codes: IEA electronic annotation; ISS sequence or structural similarity

Genes annotated directly (3):
- tent4b.L (terminal nucleotidyltransferase 4B L homeolog): acts upstream of or within, IEA
- rbm24.L (RNA binding motif protein 24 L homeolog): acts upstream of or within, ISS
- rbm24.S (RNA binding motif protein 24 S homeolog): acts upstream of or within, ISS

GO term: positive regulation of 3'-UTR-mediated mRNA stabilization
Any process that activates or increases the frequency, rate or extent of 3'-UTR-mediated mRNA stabilization.
Identifier: GO:1905870
Synonyms: positive regulation of 3'-untranslated region-mediated mRNA stabilization; up regulation of 3'-untranslated region-mediated mRNA stabilization; up regulation of 3'-UTR-mediated mRNA stabilization; up-regulation of 3'-untranslated region-mediated mRNA stabilization; up-regulation of 3'-UTR-mediated mRNA stabilization; upregulation of 3'-untranslated region-mediated mRNA stabilization
Parent terms: is a positive regulation of gene expression; is a regulation of 3'-UTR-mediated mRNA stabilization
Regulates: positively regulates 3'-UTR-mediated mRNA stabilization
